Organism: Homo sapiens
Source: Harmonizome dataset HMDB Metabolites of Enzymes
Set type: metabolite
Association: protein-metabolite associations by manual literature curation
Measurement: association by literature curation

Genes (23):
PLOD2, NSD1, NSD2, KMT2C, CARNS1, AASS, SETD7, KDM2B, SETDB1, BTD, KMT2A, EHMT2, EHMT1, PLOD3, KDM2A, PLOD1, EZH2, KARS1, KMT2B, SETD2, DOT1L, NSD3, PRDM2

Set: L-Lysine
An L-alpha-amino acid; the L-isomer of lysine. (Chemical Entities of Biological Interest Ontology, CHEBI_18019)
Link: http://www.hmdb.ca/metabolites/HMDB00182
